regulation of TORC1 signaling (GO:1903432)
Saccharomyces cerevisiae, YeastEnrichr library GO Biological Process 2018

Set type: genes annotated to a Gene Ontology biological process

Genes (12):
- LST7 (Lst7p)
- GTR2 (Gtr2p)
- MTC5 (Mtc5p)
- RTC1 (Rtc1p)
- LST4 (Lst4p)
- GTR1 (Rag GTPase GTR1)
- SEH1 (Seh1p)
- VAM6 (Vam6p)
- GCN2 (serine/threonine-protein kinase GCN2)
- SEA4 (Sea4p)
- SEC13 (GTPase-activating protein SEC13)
- GCN1 (Gcn1p)
